cellular response to pH
Xenopus laevis, Gene Ontology annotations

Any process that results in a change in state or activity of a cell (in terms of movement, secretion, enzyme production, gene expression, etc.) as a result of a pH stimulus. pH is a measure of the acidity or basicity of an aqueous solution.

Identifier: GO:0071467
Parent terms: is a response to pH; is a cellular response to abiotic stimulus
Child terms with annotated genes: cellular response to acidic pH (2)
Aspect: biological process
Evidence codes: ISS sequence or structural similarity

Genes annotated directly (1):
- hvcn1.L (hydrogen voltage gated channel 1 L homeolog): acts upstream of or within, ISS

Further genes annotated to more specific terms (2):
gpr4.L gpr4.S
